ganglioside GM2 binding
Homo sapiens, Gene Ontology annotations

Binding to ganglioside GM2.

Identifier: GO:1905574
Parent terms: is a carboxylic acid binding; is a ganglioside binding
Aspect: molecular function
Evidence codes: IDA direct assay

Genes annotated directly (1):
- PSAP (prosaposin): enables, IDA PMID:1454804
